Organism: Drosophila melanogaster
Source: Alliance of Genome Resources curated wild-type expression

Genes expressed here (24):
- CG4324 (uncharacterized protein): (embryonic stage 15, RNA in situ) PMID:24928808
- esg (escargot): (embryonic stage 13, in situ reporter) PMID:23444354; (embryonic stage 13, in situ reporter) PMID:10970878; 2 more
- Mvd (Mevalonate diphosphate decarboxylase): (embryonic stage 15, RNA in situ) PMID:24928808
- cysu (Curly Su): (embryonic stage 15, RNA in situ) PMID:24928808
- apn (apnoia): (embryonic stage 15, RNA in situ) PMID:24928808; (embryonic stage 13, RNA in situ) PMID:30645584; 3 more
- dysf (dysfusion): (embryonic stage 14, immunohistochemistry) PMID:12897136; (embryonic stage 13, in situ reporter) PMID:23444354; 5 more
- mas (masquerade): (embryonic stage 15, RNA in situ) PMID:24928808
- CG46385 (uncharacterized protein): (embryonic stage 15, RNA in situ) PMID:24928808
- CG16786 (uncharacterized protein): (embryonic stage 15, RNA in situ) PMID:24928808
- CG9743 (uncharacterized protein): (embryonic stage 15, RNA in situ) PMID:24928808
- Ugt50B3 (UDP-glycosyltransferase family 50 member B3): (embryonic stage 15, RNA in situ) PMID:24928808
- reb (rebuf): (embryonic stage 14, RNA in situ) PMID:24928808
- obst-B (obstructor-B): (embryonic stage 15, RNA in situ) PMID:24928808
- shg (shotgun): (embryonic stage 13, immunohistochemistry) PMID:15385168; (embryonic stage 14, immunohistochemistry) PMID:15385168; 2 more
- ogre (optic ganglion reduced): (embryonic stage 15, RNA in situ) PMID:24928808
- Cpr66D (Cuticular protein 66D): (embryonic stage 17, RNA in situ) PMID:24928808; (embryonic stage 15, RNA in situ) PMID:24928808; 1 more
- CG45064 (uncharacterized protein): (embryonic stage 15, RNA in situ) PMID:24928808
- Alp1 (Alkaline phosphatase 1): (embryonic stage 17, RNA in situ) PMID:24928808; (embryonic stage 15, RNA in situ) PMID:24928808; 1 more
- ed (echinoid): (embryonic stage 15, immunohistochemistry) PMID:20730906; (embryonic stage 14, immunohistochemistry) PMID:20730906; 2 more
- CG1299 (uncharacterized protein): (embryonic stage 15, RNA in situ) PMID:24928808; (embryonic stage 16, RNA in situ) PMID:24928808; 1 more
- jing (jing): (embryonic stage 15, in situ reporter) PMID:21061019
- GILT1 (Gamma-interferon-inducible lysosomal thiol reductase 1): (embryonic stage 15, RNA in situ) PMID:24928808
- Tsf2 (Transferrin 2): (embryonic stage 15, RNA in situ) PMID:24928808
- trh (trachealess): (embryonic stage 11, in situ reporter) PMID:10970878; (embryonic stage 12, in situ reporter) PMID:10970878; 2 more

Structure: tracheal fusion cell
Tracheal tip cell that mediates the fusion of tracheal branches during embryogenesis and later develops into a node cell. These cells are short and unbranched.
Identifier: FBbt:00005052
Parent terms: is a tracheal tip cell
